vegetative growth: decreased (zinc dichloride)
Saccharomyces cerevisiae S288C, Saccharomyces Genome Database phenotype annotations

Parent terms: is a vegetative growth: decreased

Genes whose perturbation gives this phenotype (2):
- ATG41 (Atg41p): null, homozygous diploid, zinc-deficient conditions PMID:29321173
- ICY1 (Icy1p): null, homozygous diploid, zinc-deficient conditions PMID:29321173
